GO term: interleukin-1-mediated signaling pathway
Species: Homo sapiens
Database: Gene Ontology annotations
Description: The series of molecular signals initiated by interleukin-1 binding to its receptor on the surface of a target cell, and ending with the regulation of a downstream cellular process, e.g. transcription.
Identifier: GO:0070498
Synonyms: IL-1-mediated signaling pathway; interleukin-1-mediated signalling pathway
Parent terms: is a cytokine-mediated signaling pathway; part of cellular response to interleukin-1
Aspect: biological process
Evidence codes: IBA biological aspect of ancestor; IDA direct assay; IEA electronic annotation; IGI genetic interaction; IMP mutant phenotype; ISS sequence or structural similarity; NAS non-traceable author statement; TAS traceable author statement

Genes annotated directly (24):
- IRAK4 (interleukin 1 receptor associated kinase 4): involved in, IDA PMID:20485341; NAS PMID:36865541; TAS
- IRAK3 (interleukin 1 receptor associated kinase 3): involved in, IMP PMID:10383454; IBA; IEA
- IL1B (interleukin 1 beta): involved in, IDA PMID:10383454; IDA PMID:12958148; IDA PMID:1919436; IDA (part of inflammatory response; occurs in aortic smooth muscle cell) PMID:19727662; 7 more
- RPS6KA5 (ribosomal protein S6 kinase A5): involved in, IMP PMID:20018936; IEA
- IL36R (interleukin 36 receptor): involved in, IEA
- MAPK3 (mitogen-activated protein kinase 3): involved in, IMP PMID:20018936
- NFKBIA (NFKB inhibitor alpha): involved in, IMP (causally upstream of positive regulation of gene expression; has input IL1B) PMID:26020802
- IL1A (interleukin 1 alpha): involved in, NAS PMID:33482337
- IKBKB (inhibitor of nuclear factor kappa B kinase subunit beta): involved in, IMP (occurs in microvascular endothelial cell; causally upstream of regulation of establishment of endothelial barrier) PMID:25816133; TAS
- RELA (RELA proto-oncogene, NF-kB subunit): involved in, IGI with IL1B (occurs in aortic endothelial cell; has input IL1B) PMID:25327529
- TNIP2 (TNFAIP3 interacting protein 2): involved in, ISS; IEA
- RPS6KA4 (ribosomal protein S6 kinase A4): involved in, IMP PMID:20018936; IEA
- TRAF6 (TNF receptor associated factor 6): involved in, TAS; IEA
- TOLLIP (toll interacting protein): involved in, IDA PMID:10854325; IEA
- IRAK2 (interleukin 1 receptor associated kinase 2): involved in, IMP PMID:10383454; NAS PMID:36865541; IBA
- IL1RAP (interleukin 1 receptor accessory protein): involved in, IDA PMID:30893590; NAS PMID:33482337; IDA PMID:9065432
- EGR1 (early growth response 1): involved in, IMP PMID:20018936
- MIR146A (microRNA 146a): involved in, IMP (occurs in astrocyte) PMID:20937840
- MYD88 (MYD88 innate immune signal transduction adaptor): involved in, NAS PMID:36865541; IDA PMID:9430229; IEA
- MAP3K7 (mitogen-activated protein kinase kinase kinase 7): involved in, IMP PMID:10094049; TAS
- PLCB1 (phospholipase C beta 1): involved in, IDA PMID:8872139
- IL1R1 (interleukin 1 receptor type 1): involved in, IDA PMID:10383454; IDA PMID:2950091; IDA PMID:30893590; NAS PMID:33482337; 2 more
- ST18 (ST18 C2H2C-type zinc finger transcription factor): involved in, IMP PMID:18676404
- IRAK1 (interleukin 1 receptor associated kinase 1): involved in, IMP PMID:10383454; IDA PMID:14625308; NAS PMID:36865541; IBA; 1 more

Shown not to apply (1):
- IRAK1 : involved in, IDA PMID:11397809

Complexes and other annotated entities (8):
- hsa-miR-155-5p: involved in, IMP (occurs in astrocyte) PMID:30031401
- Interleukin-1 beta ligand-membrane bound receptor type 1 complex: involved in, IDA PMID:30893590
- Precursor interleukin-1 alpha-membrane-bound receptor type 1 complex: involved in, NAS PMID:33482337
- Myddosome core complex: involved in, NAS PMID:36865541
- Interleukin-1 alpha-membrane-bound receptor type 1 complex: involved in, NAS PMID:33482337
- Precursor interleukin-1 alpha-soluble receptor type 1 complex: involved in, NAS PMID:33482337
- Interleukin-1 beta ligand-soluble receptor type 1 complex: involved in, IDA PMID:30893590
- Interleukin-1 alpha-soluble receptor type 1 complex: involved in, NAS PMID:33482337
